Organism: Homo sapiens
Source: miEAA, miRPathDB Reactome mature

microRNAs (16):
hsa-miR-125b-5p, hsa-miR-15b-5p, hsa-miR-193a-5p, hsa-miR-30a-3p, hsa-miR-31-3p, hsa-miR-3161, hsa-miR-34a-3p, hsa-miR-376a-2-5p, hsa-miR-423-3p, hsa-miR-4312, hsa-miR-4475, hsa-miR-5007-5p, hsa-miR-635, hsa-miR-6508-5p, hsa-miR-652-3p, hsa-miR-8067

microRNA set: Transport of the SLBP independent Mature mRNA
